Organism: Homo sapiens
Source: miEAA, NPInter mature

microRNAs (10):
- hsa-miR-106b-3p
- hsa-miR-1229-3p
- hsa-miR-129-5p
- hsa-miR-149-3p
- hsa-miR-185-3p
- hsa-miR-25-3p
- hsa-miR-361-3p
- hsa-miR-4644
- hsa-miR-615-3p
- hsa-miR-744-3p

microRNA set: DDX23
